GeneRIF Biological Term Annotations
Organism: Homo sapiens
Source: Harmonizome
Statements describing functions of genes distilled from biomedical publications

PRND, PRNP, RPSA (doppel)
LAMB2, MYC, NFE2, PLCE1 (dms)
ADAMTS13, CD14, CRP (microangiopathic)
BIRC5, HLF, LMO2, TCF3 (t1719)
DRD3, IGF1, SLC6A4 (voice)
AIPL1, NRL (scotopic)
BRAF, TP53 (ganglioglioma)
HAPLN1, MMP9, RAB2A, SLC38A1 (perineuronal)
COL11A1, COL11A2, MCOLN1, ZMPSTE24 (micrognathia; Developmental hypoplasia of the mandible. (Human Phenotype Ontology, HP_0000347))
PLA2G6, PNPLA2, PNPLA3, PNPLA4 (transacylation)
GHRL, KRAS (brisk)
HSPB1, PHKA1, PHKA2 (phk)
ABHD5, RAB27A (s115g)
CXCL12, EFNB1, IGF2, PTN (sdia)
CYP2C8, CYP2J2, CYP3A4, HBEGF, STAT3 (epoxygenase)
PLAU, SERPINE1 (pai1upas195a)
GHRL, NUCB2, PRL (psychogenic)
IFNB1, IFNG (tuberculoid)
ESR1, NCOA1, SOD2 (clomiphene; A tertiary amine that has formula C26H28ClNO. (Chemical Entities of Biological Interest Ontology, CHEBI_3752))
CAMP, TLR2, TLR5 (pao1)
CTNND1, PRPF31 (jmd)
GRM2, GRM3 (ly2140023)
CD34, EXT1, EXT2, FGF2 (osteochondroma)
KEL, SLC14A1 (kell)
KRT18, KRT8, SQSTM1, UBB (mallory)
BIRC5, ETV6, MIR320A, MIR494, RUNX1 (mirna494)
AS3MT, SOCS1, SOCS3, XRCC4 (p00003)
BROX, CHMP4A, CHMP4B, CHMP4C, PDCD6IP (bro1)
MMP9, NLRP3, NOD2 (mdp)
ABCA1, CYBA (pwv)
